Organism: Rattus norvegicus
Source: Rat Genome Database disease ontology annotations
Evidence codes: ISO sequence orthology

Genes annotated directly (1):
- Tmem222 (transmembrane protein 222): ISO from OMIM; ISO from ClinVar PMID:25741868

Disease: NEURODEVELOPMENTAL DISORDER WITH MOTOR AND SPEECH DELAY AND BEHAVIORAL ABNORMALITIES
This disease is an autosomal recessive disorder characterized by global developmental delay apparent from early childhood.
Identifier: DOID:9002095
Synonyms: NEDMOSBA
Parent terms: is a Neurodevelopmental Disorders
